Set: Allergic Rhinitis (Disorder)
Species: Homo sapiens
Database: Harmonizome dataset DisGeNET Gene-Disease Associations
Link: https://www.disgenet.org/browser/0/1/0/C2607914
Set type: disease
Association: gene-disease associations curated from genetic association studies
Measurement: genetic association by data aggregation from genome-wide association and other genetic association studies

Genes (419):
PIK3CG, IL2RA, IL32, HLA-DQB1, SOCS6, MTHFR, IL37, BCL2, HCLS1, CD86, SIT1, ATN1, TLR8, CCL7, TLR5, CXCR2, CDKN2A, CCR2, AOC1, IL12B, ADIPOQ, BMS1, TLR7, TNFAIP3, CHIT1,
STK26, PRDM10, FOXP3, ALB, DPP4, MYDGF, AHR, RNASE3, GJB2, MS4A2, TNFSF4, TET1, ENPP3, IL17RB, ICAM1, DUOX1, PARP1, VIM, TNFRSF1B, FCRL5, DNMT1, IL18R1, EDA, SFTPD, IL17A,
KLB, CD19, NFATC2, ABO, POTEF, CRLF2, AGT, RNASE2, SPPL3, SLC26A4, CBLIF, BSND, IL2RB, EPHB2, CCL11, ARHGEF5, DEFB1, COL2A1, PLAU, TYRP1, EZH2, EBI3, IL33, WNT2B, FOXO3,
DNAH11, SLC52A1, NPSR1, CSF2, NOX4, GRP, AKR1B1, KCNK2, CALCRL, HGS, MBL2, SFTPA1, ENTPD1, IFNA13, TLR10, NOD1, RGS1, MTNR1A, NFIA, KNG1, IFNB1, COX4I2, CCR4, PHF11, IRAK4,
HLA-G, P2RY12, SFTPA2, TAP2, CXCR1, NEU1, NOTCH1, RORA, UCN, SOCS4, SRSF5, CLEC16A, AMY1C, DECR1, IFNL2, NOS2, NXF1, PIK3CB, STAT6, SCGB2A2, IL13, BCL2L12, TIMP1, TLR3, CUX1,
HLA-B, ACTB, CCL20, CHIA, EMSY, SCGB3A2, IL25, CD80, HLA-DQA1, PLAT, SERPINE1, DNMT3A, CD14, CCL5, FCRL3, AMY1B, SDAD1, HRH1, OSGEP, TIMELESS, BCL6, MATN2, SEC14L2, FEV, PRKCD,
SMAD2, IL23A, ANKHD1, PGM3, TGFBR2, MMP9, CST1, NOX1, EPX, RORC, TSPO, FLG, HAVCR2, PLCG2, CTBS, TAC1, IL21, HDAC1, AMY1A, RERE, ECSCR, CAT, GSTK1, PBX2, CD28,
ODF2L, JAK1, SULT1A1, FAS, IL4, OSM, LEP, IFNL1, CTLA4, POSTN, PIK3CA, LPP, KLRC1, TCF3, TNF, CIC, FLNC, EGR1, PRDM16, ACACA, NKAIN3, APOA2, DUOX2, IL17F, ADAM12,
CD1C, IL5, ADAM17, IL4R, PTGS2, MMP7, VIPR1, IL17D, USO1, PLA2G7, BLK, SIK3, PADI4, ADIPOR1, SOCS3, CCL24, HARS1, FLNB, IRF4, PRDM1, GSTP1, USF2, IFNA1, FCER1A, ALK,
IL13RA2, OMP, DEFB4A, GATA3, VIP, GAN, BDNF, RTF1, AGXT, LTC4S, RAG2, SMAD3, CXCL8, LBR, IL1RN, SIGIRR, IL6, KLF11, CLC, EAF2, JAZF1, HIF1A, TLR9, AQP2, PTGDR,
IL18, IL22, SEMA3A, ICOS, NEU2, CYBB, NT5E, IL1B, GSTT1, NRG1, UGT8, CDK2AP1, STAT3, IDO1, PIK3CD, BPIFA1, TBPL1, GSTT2B, TAP1, ABCB6, FCGR3A, CASP1, SCGB1A1, CHRM3, ORMDL3,
SYCP2L, TNFRSF4, FCGR2B, SPINK5, TLR1, ASXL2, PPARA, HNMT, DLEC1, ADAM10, CHI3L1, TRAF6, TGFB1, DYRK4, TSLP, JAG1, DHX40, MRGPRX2, TET2, POMC, HDAC11, PIK3AP1, ST8SIA2, HAVCR1, MAPK1,
RETREG1, SLC68A1, TRPV1, DAW1, HDC, IL10, TYRO3, NR1I2, IL27, SIRT1, TIMD4, MC1R, HRH4, HMGB1, IL36R, VDR, CD69, CCL26, DCAF1, MRPL4, FCER1G, CD40, ATXN2, FAM167A, ADAM33,
CARMIL2, CYSLTR1, FN1, NFKB1, HLA-DPB1, STAT1, F2RL1, NGF, ORAI1, LAMA3, TNFSF11, NR3C1, CCL17, ISG20, SLCO6A1, ZPBP2, DYNLL1, SERPINB2, LGALS3, RAD50, FOXJ1, NLRP3, POLR1C, CD274, CLDN4,
CCR3, ACE, IL9, CALCR, MT-CO2, PSIP1, KHSRP, IL1A, ACTR1A, HLA-DRB1, ADAM8, PPARG, LCK, CXCR4, PTGDR2, IL12RB1, PCYT1B, ANO1, DOCK11, SCGB2A1, S100A7, CCL2, PLCL1, SPP1, SOAT1,
CPSF4, TLR6, SOCS1, ABCA1, GJB6, ADIPOR2, CALCA, ETS1, ANKHD1-EIF4EBP3, NPY, SLC5A8, ADRB2, PTPN22, TTC6, CCL13, DMBT1, IL23R, IL31, DEFB4B, SOSTDC1, DNAH9, IFNLR1, F10, VIPR2, IFNG,
IL33R, IL7R, DLC1, TWIST1, CLEC4D, VEGFA, IL31RA, IL3, BACH2, FTO, RBFOX1, IL12RB2, TLR4, RBM45, SIGLEC7, LOX, CDC42EP5, TLR2, MUC5AC
